Set: VBP1
Species: Homo sapiens
Database: Harmonizome dataset Pathway Commons Protein-Protein Interactions
Description: von Hippel-Lindau binding protein 1. The protein encoded by this gene interacts with the Von Hippel-Lindau protein to form an intracellular complex. The encoded protein functions as a chaperone protein, and may play a role in the transport of the Von Hippel-Lindau protein from the perinuclear granules to the nucleus or cytoplasm. Alternative splicing and the use of alternate transcription start sites results in multiple transcript variants encoding different protein isoforms. [provided by RefSeq, Jan 2015] (NCBI Entrez Gene Database, 7411)
Link: http://www.ncbi.nlm.nih.gov/gene/7411
Set type: interacting protein
Association: protein-protein associations from low-throughput or high-throughput protein-protein interaction data
Measurement: association by data aggregation

Genes (264):
MBD2, ELOB, ARPC4, FKBP4, PARP4, MAPK7, ZNF592, PSMC2, EIF3L, HDIP1, RABGGTA, CDC37, PPME1, PFDN5, MSH2, CCDC8, OBSL1, ZMYM3, SARS1, POLE3, PRPF3, STRN3, UBC, EEF1AKMT3, UBQLN2,
ZNF687, PHF21A, KPNA3, FBXW8, ZNF217, TRIP13, SNRNP40, EIF3A, RCOR2, GATAD1, CDYL, ELOC, SKP1, CSNK2A1, MIDEAS, KDM5B, EIF3E, DNAJA1, PFDN2, MIER2, IARS1, NFAT5, MOB4, ANKLE2, CCT5,
VDAC3, ZNF516, SLMAP, ICAM1, ARCN1, WDR5, ZMYM2, GOLGA1, DSC1, ARL2, EMSY, PPP3CA, ING1, QARS, OSBPL3, PPP2R2A, JUP, EPRS1, ANAPC1, TRMT61A, TCP1, NME2P1, MCL1, CCT8, BSG,
CTBP1, MSH4, ACADM, EIF3B, RREB1, PPIH, FOXC1, NAA38, TUT1, CSNK2B, GATAD2A, MGST3, HSP90AB1, PFDN4, MAP3K3, ADH5, BRMS1L, EIF3C, PLEC, MIER3, PRR14L, LSM7, PTGES3, FLAD1, ARPC1B,
EPPK1, TXNL4A, PPP2R5C, MKNK2, MEPCE, RBBP7, NUP93, PAN2, TNPO1, TIMM50, HMG20A, EML3, LIMD1, CHCHD4, ZNF827, RRAS2, BRMS1, HMG20B, PAN3, NME2, TUBA3E, GAPDH, ACTB, CUL2, ARID5B,
IKZF1, PRPF6, CDK2AP1, PRPF8, MTA1, DARS1, GATAD2B, OSBP, TRERF1, ZMYND8, KPNA6, PRP4K, POLE, ANP32A, MTA2, EIF3F, TBL1XR1, CCT3, SSB, ZNRD2, CHD3, ARID4B, PFDN6, ZNG1B, USP39,
HERC2, RERE, RCOR1, MIER1, SIN3A, STRIP1, LSM6, ZNF609, PWWP2A, DOHH, DNAJA2, PDCD5, TUBB4B, ESD, ARID4A, ZNF521, CLNS1A, PHF12, SAP30L, PHGDH, CYC1, TTLL12, LSM2, KPNA4, SUDS3,
BBX, GSE1, MAP7D1, SNRNP27, ARF1, PRPF31, VHL, XRCC6, PFDN1, ING2, DSG1, PPP2R5E, TBCD, POLE4, N4BP2L2, KPNA1, CUL7, KDM5A, VCP, ARHGEF12, BCL11B, IGBP1, SGO1, ALMS1, MBD3,
NUBP2, HSP90AA1, BCL11A, MAIP1, DNTTIP1, EIF3D, CCT4, ADNP, IKZF2, PPP2CB, UBR4, SART1, CCT7, NFU1, RBBP4, PPP2R5D, OSBPL6, GARS1, RB1, TRPS1, GAK, CHD4, TRMT1, FKBP6, HDAC1,
PIK3R3, STRN, HDAC2, CCT6B, IDH2, GPHN, PPP2R1A, DDX23, PPFIA1, EIF3M, KDM1A, CUL1, NAB2, SAP30, ZBTB2, ZNF512B, EHMT2, PPP2R1B, CCT2, RBM42, CCT6A, PUM2, MRPL39, STRN4, SAP130,
PRPF4, SIN3B, SINHCAF, BEND3, LSM4, AHCY, FBLN1, MTA3, SIKE1, RCOR3, USP19, EIF3K, TNRC18, KARS1
